# DIFLUNISAL

Organism: Homo sapiens
Source: Probes & Drugs

Targets (21):
- ACMSD (aminocarboxymuconate semialdehyde decarboxylase): biochemical pActivity 5.23
- ALB (albumin): biochemical pActivity 5.72
- ALDH1A1 (aldehyde dehydrogenase 1 family member A1): biochemical pActivity 4.75
- CA1 (carbonic anhydrase 1): biochemical pActivity 5.27
- CA2 (carbonic anhydrase 2): biochemical pActivity 5.3
- CXCL12 (C-X-C motif chemokine ligand 12): biochemical pActivity 6.1
- DHFR (dihydrofolate reductase): inhibitor; biochemical pActivity 4.47
- FBXO3 (F-box protein 3): biochemical pActivity 4.68
- HIF1A (hypoxia inducible factor 1 subunit alpha): biochemical pActivity 5.3
- HMGB1 (high mobility group box 1): biochemical pActivity 4.8
- HPGD (15-hydroxyprostaglandin dehydrogenase): biochemical pActivity 4.6
- HSD17B10 (hydroxysteroid 17-beta dehydrogenase 10): biochemical pActivity 4.7
- KDM4E (lysine demethylase 4E): biochemical pActivity 4.55
- KMT2A (lysine methyltransferase 2A): biochemical pActivity 4.47
- LMNA (lamin A/C): biochemical pActivity 5.38
- MEN1 (menin 1): biochemical pActivity 4.47
- PTGS1 (prostaglandin-endoperoxide synthase 1): inhibitor; drug target
- PTGS2 (prostaglandin-endoperoxide synthase 2): inhibitor; biochemical pActivity 5.09
- RORC (RAR related orphan receptor C): biochemical pActivity 7.2
- SLC22A6 (solute carrier family 22 member 6): cellular pActivity 6.07
- TTR (transthyretin): biochemical pActivity 5.52
